Organism: Xenopus laevis
Source: Alliance of Genome Resources disease annotations
Evidence codes: IEA electronic annotation

Associated genes (25):
- alb.L (albumin L homeolog): implicated via orthology, IEA based on ALB (Hsa)
- alb.S (albumin S homeolog): implicated via orthology, IEA based on ALB (Hsa)
- crp.2.L (C-reactive protein, pentraxin-related, gene 2 L homeolog): implicated via orthology, IEA based on CRP (Hsa)
- crp.2.S (C-reactive protein, pentraxin-related, gene 2 S homeolog): implicated via orthology, IEA based on CRP (Hsa)
- crp.4.L (C-reactive protein, pentraxin-related, gene 4 L homeolog): implicated via orthology, IEA based on CRP (Hsa)
- crp.L (C-reactive protein, pentraxin-related L homeolog): implicated via orthology, IEA based on CRP (Hsa)
- csf3.L (colony stimulating factor 3 L homeolog): implicated via orthology, IEA based on CSF3 (Hsa)
- csf3.S (colony stimulating factor 3 S homeolog): implicated via orthology, IEA based on CSF3 (Hsa)
- cxcl10.L (C-X-C motif chemokine ligand 10 L homeolog): implicated via orthology, IEA based on CXCL10 (Hsa)
- cxcl10.S (C-X-C motif chemokine ligand 10 S homeolog): implicated via orthology, IEA based on CXCL10 (Hsa)
- epo.L (erythropoietin L homeolog): implicated via orthology, IEA based on EPO (Hsa)
- epo.S (erythropoietin S homeolog): implicated via orthology, IEA based on EPO (Hsa)
- f12.L (coagulation factor 12 (Hageman factor) L homeolog): implicated via orthology, IEA based on F12 (Hsa)
- hmox1.L (heme oxygenase 1 L homeolog): implicated via orthology, IEA based on HMOX1 (Hsa)
- hmox1.S (heme oxygenase 1 S homeolog): implicated via orthology, IEA based on HMOX1 (Hsa)
- ncam1.L (neural cell adhesion molecule 1 L homeolog): implicated via orthology, IEA based on NCAM1 (Hsa)
- ncam1.S (neural cell adhesion molecule 1 S homeolog): implicated via orthology, IEA based on NCAM1 (Hsa)
- park7.L (parkinson protein 7 L homeolog): implicated via orthology, IEA based on PARK7 (Hsa)
- park7.S (parkinson protein 7 S homeolog): implicated via orthology, IEA based on PARK7 (Hsa)
- prkcg.L (protein kinase C gamma L homeolog): marker via orthology, IEA based on PRKCG (Hsa)
- prkcg.S (protein kinase C gamma S homeolog): marker via orthology, IEA based on PRKCG (Hsa)
- shh.L (sonic hedgehog L homeolog): implicated via orthology, IEA based on SHH (Hsa)
- shh.S (sonic hedgehog S homeolog): implicated via orthology, IEA based on SHH (Hsa)
- slc12a2.L (solute carrier family 12 member 2 L homeolog): marker via orthology, IEA based on SLC12A2 (Hsa)
- slc12a2.S (solute carrier family 12 member 2 S homeolog): marker via orthology, IEA based on SLC12A2 (Hsa)

Disease: middle cerebral artery infarction
NECROSIS occurring in the MIDDLE CEREBRAL ARTERY distribution system which brings blood to the entire lateral aspects of each CEREBRAL HEMISPHERE. Clinical signs include impaired cognition; APHASIA; AGRAPHIA; weak and numbness in the face and arms, contralaterally or bilaterally depending on the infarction.
Identifier: DOID:3525
Synonyms: cerebral infarction, middle cerebral artery; Left Middle Cerebral Artery Infarction; MCA Infarction; MCAO; Middle Cerebral Artery Circulation Infarction; Middle Cerebral Artery Embolic Infarction
Parent terms: is a cerebral infarction; is a cerebral arterial disease
